fucose metabolic process (GO:0006004)
Homo sapiens, miEAA, GO Annotations indirect mature

microRNAs (10):
hsa-miR-30c-5p hsa-miR-302d-5p hsa-miR-30a-5p hsa-miR-302b-5p hsa-miR-30e-5p hsa-miR-186-5p hsa-miR-335-5p hsa-miR-4635 hsa-miR-30d-5p hsa-miR-30b-5p
